# r1 part of vestibulocerebellar nucleus

Organism: Mus musculus (genes given as human orthologs)
Source: Harmonizome dataset Allen Brain Atlas Adult Mouse Brain Tissue Gene Expression Profiles
Set type: tissue
Association: gene-tissue associations by differential expression of gene across tissues
Measurement: gene expression by in situ hybridization

High expression (994):
TMEM256, NUP37, EFHC2, TRIM14, LRIF1, PTAFR, PDE6H, INKA1, KLHL9, RFTN2, CD2AP, NR0B2, LRFN4, UFM1, ASXL1, PRMT9, VIPAS39, PCK1, WDFY2, LRIG2, AP5Z1, CATSPER2, APOE, FRAT2, ZNF585A,
DBI, IPO8, COG7, CSAD, NECTIN4, ZFP62, CWF19L2, ORAI3, SOCS4, HCCS, HNRNPH2, ZNF274, LTBP3, RINT1, PIDD1, TMEM151B, POLR1E, C6orf47, HIGD1B, TCHP, NDUFB3, LRRC10B, MAGEA10, MYOM2, TSEN15,
WDR59, SIAE, TDRP, HSD17B12, SUGT1, TCAP, ACVRL1, PROX2, HMGXB4, PCOLCE2, TRIM47, CFAP263, DENR, LRRC1, ZFTRAF1, XPO4, TRABD, TXN, ATP1A4, ITGB1BP2, ZDHHC3, KRTDAP, TPT1, SKIC2, CROT,
IRX3, NDUFS6, KAZALD1, SNORC, PKD2, METTL16, ERBIN, ZFAND1, PEAR1, POU4F2, ESRRB, GFER, C14orf39, F5, CHGB, PALS1, JMJD6, PKLR, IL12RB2, DDA1, NEK4, FBXO40, RNF34, DGLUCY, SLC10A1,
RRAGB, CYP4A11, NIPAL1, PREB, RHOBTB1, ESRRG, MOB1B, TULP1, RRN3, N4BP3, INO80C, RNF133, NGDN, XAF1, DNAAF19, STK24, NOP10, NDUFB6, ACAT1, TIMM8A, ELOVL5, ACYP2, PCDHB11, CPEB3, CCDC177,
MYDGF, RHOQ, GP2, ELOVL7, MECR, CBLC, RAB38, GNPDA1, PAN2, TMEM94, ZCWPW2, BLNK, LPO, RBAK, C6orf120, NFAT5, PTTG1, LRRC59, CD164L2, IDH3G, NUP153, ANKS1A, H2AJ, GBGT1, NCBP1,
VEGFC, GPR39, S100A1, SPIRE2, CRB2, EIF3J, NCAPD2, TIFA, ATF1, MBNL2, TMEM127, ZC4H2, RAD23A, RBM46, NOG, TSPAN3, FBN2, AK8, NAALAD2, TGFBRAP1, AGTR2, HCFC1R1, TBC1D9, TMEM98, MSANTD4,
ACADSB, GEN1, FMC1, ZNF212, NMUR1, IFT88, SIRT2, CPM, CHCHD7, MUCL3, TTC39B, BCAN, RCBTB1, DOK7, SORBS3, ADGRA3, CABLES2, SLC31A1, PDCD10, BSG, ACSS2, RHOBTB2, NOM1, GTF2B, WAC,
RYR1, ERAL1, SLC25A31, NDUFA1, HNRNPA2B1, CFD, FHAD1, RILP, IDE, PRPS2, FAM91A1, PCDHGB5, LONP2, RPP14, ZNF454, PTGFR, ZBBX, HADHA, ITGB3BP, S1PR2, DNAJA4, PABPN1L, CLEC12B, AMOTL2, NDUFAF4,
CCDC14, MARVELD3, KIAA1614, RUVBL1, LOC101928991, SCYL1, SNX14, S100A8, GPX4, CDK8, FUT9, TMEM267, PARPBP, EIF2AK1, S100A3, BCL2L15, NAT9, THOC1, TMEM255B, CGRRF1, SYPL2, SUPV3L1, GAS2, IL12B, OLFML1,
ACSL6, PPP1R14B, CDKN2AIP, CCT3, WNT11, TK1, THSD7A, ZBTB21, GP1BA, THG1L, NR6A1, GPR68, EMX2, LRP2BP, TEN1, CST8, ZFP41, ATP5F1C, DDT, BACE1, SHMT2, DMC1, SLC36A1, PPP2R2D, KCNJ10,
WDTC1, ANKRD9, CLTB, CHP2, SYNE4, SDF2, ZSWIM4, ANKIB1, PDCD2, HAS1, BRSK1, OGDHL, UBE2C, PGM3, GLP2R, NDUFA5, PTCD3, UNC45B, P2RY1, FGF1, TTC21B, GPR119, SAMD4A, HTR5A, PLA2G12A,
SLC25A3, ZNF180, ERBB3, EFCAB14, AP4B1, ATP6V1G3, TRAF3IP3, SLC45A4, TBCB, LRRC14, DELE1, ATP5MG, TMEM50B, LAMTOR4, CAD, OTC, FBXW8, COX10, PROCR, ST8SIA1, FGF18, CARD11, PAX5, CBX4, FAM111A,
TMEM26, ODAD3, ANKRD34B, CKLF, SLC9A2, SPR, BEST1, PGAP6, SPAG9, SAT1, XAB2, SLC10A6, CTNNAL1, EFS, ADAMTS4, SLC25A33, GIMAP1-GIMAP5, SNRNP25, PRSS38, CNOT2, ALS2CL, SAMD10, AIFM1, CAMKMT, MEN1,
OOSP2, SLC35E3, ARMH1, UBE4B, SPARC, VEGFA, HIRA, VEGFD, CLIC3, FAAP20, CFAP57, MED4, CNOT11, FAP, KCNG4, MRPS18A, MGAT3, ASTE1, SCFD2, PDHX, DNMBP, GPR18, GSPT1, PCID2, CCR1,
ARFIP1, TSLIG3B, SLC38A1, WLS, KCNK15, SLC25A20, CYB5R1, APOBEC2, SEC14L3, CIDEC, CMC1, CDK12, SKA2, SLC25A46, C3orf38, SYPL1, SLC22A8, ACER2, ZMAT1, MOK, TMEM202, TMEM81, ZFP91, PHPT1, TAF1C,
HIF1AN, SETD7, ZNF558, R3HDML, GSTO1, RAB10, FSCN2, INTS2, ESAM, TERF2IP, CORO2A, HELQ, TDP2, TCAIM, APOL2, LSMEM1, VARS2, ZNF217, AQP1, TOMM40L, KRT5, KANK4, MED20, FAF1, TLR7,
ADGRF3, CCSER2, ZDHHC1, LRRC8A, FAM120A, CCNO, SUN3, ALDH2, IQSEC1, CCDC120, PID1, UBFD1, MTA3, PRRT3, ABHD8, MGRN1, TLR5, JPT2, COL8A2, DPYSL3, CEP192, MFRP, PRKAG1, MRPL34, TOP1MT,
OTUD4, GLS2, MTSS2, DUSP13B, ZMYND10, TMX2, IDH3B, ARL13A, POM121L2, PABIR1, LAPTM4A, HINFP, STX8, SLC4A5, FOXF1, POP5, CARD9, DAD1, ADPRHL1, ASPRV1, IFT43, MKKS, NDUFA10, MYH4, SLC25A13,
MRGPRX1, TSC1, NXPH4, IL6ST, STK35, SLC12A2, ADAP2, SPG11, MIPOL1, KIAA1191, ALKBH2, CST9L, CD37, TRPC7, SSTR5, TATDN1, SOS1, FCAMR, CTNNBIP1, ZNF354C, DCLRE1A, CTNNA1, ZC3H12C, SLC30A4, GUCY2F,
MARK1, TPRA1, UBAP1, SVEP1, FAM78A, TUFM, IFNA4, MEDAG, SOWAHB, HOXA5, SLC46A1, AP5S1, RNF20, CAPRIN1, PCGF3, GOLIM4, POLR2J, TAL2, SELENOP, PI4K2A, NDUFC1, IPO7, SOD1, JKAMP, MON1A,
CUL5, CFAP65, SERPINB1, RANBP10, ZNF688, BOLA3, LIAT1, PTGIR, SCRN3, LYPLA1, SLC24A5, DIP2A, ATAD2B, IL2RA, CDC42BPG, ACBD5, AOAH, ITGB2, IL17RE, MPC2, CHCHD10, SMYD4, CCDC126, LOC100652824, GGACT,
DNAJC18, ENDOV, KLF11, SUN5, MIGA1, GREB1L, RDM1, PGK1, ETNK2, MED28, TAF7L, ZFP30, COQ10A, TMEM240, CASQ1, LRRIQ3, GOT1, RPF1, NAPG, BAX, TSNAXIP1, ABHD3, PDCD11, SERPINA9, LAMTOR2,
LPAR4, HFE, CD81, GBF1, ACSM3, CANX, JMY, RTTN, TRAK1, DCUN1D1, BCKDHB, RGCC, ARMH4, ARFGEF2, PIH1D1, TRNP1, CABP7, CCL20, FDXACB1, EIF2AK4, KLC4, BCAT1, ANXA5, LRRC20, PRR15,
ZFP36L2, TRMT2B, PROSER1, MYADML2, PHACTR3, IQSEC3, MMP20, RSL1D1, ATOX1, SRGAP1, TTR, WWC2, COX5A, C2CD3, LMAN2, KL, FN1, SLC4A2, FOXR2, HAS3, ID3, ABTB2, LARP4, CNDP2, ZBTB26,
FUNDC1, F9, NOL12, CCND3, COMMD7, C9orf50, TRAF2, SEPHS2, APP, ETHE1, CKAP5, HADHB, TMC7, STARD9, SDR9C7, CCDC121, KIF3A, CNTFR, EDARADD, OLFM4, PIGM, PIK3R6, DNAJC27, TM6SF1, KRT36,
ACTR6, ZSWIM8, MRPL54, ACYP1, TPCN1, COX6A1, MYO10, ZKSCAN5, HAO1, ACTA1, PRXL2C, F2RL3, SHARPIN, CEP43, TREML2, MISP, LONP1, IQUB, SEPTIN14, CAPN2, B4GALT2, COL18A1, SNRNP48, CA7, EXOC3L1,
BCO1, F13A1, PPP2R5E, FAM161B, COL19A1, SLC16A8, DDX1, RNF217, PABPC1L, CUL3, BAZ2B, EPAS1, FLI1, CCR7, CCDC159, CRYAB, ANKAR, GRXCR1, ATP9A, PLEKHM2, SYT3, CENPL, TAX1BP1, DTX1, CYP26B1,
TSPEAR, GNB5, SOX9, ATP6V0A4, DDX56, ACOX2, CPED1, GLTPD2, CCDC87, GAL3ST1, PSAT1, NUP42, PRXL2B, ZZZ3, NUDT5, TRPM7, C1orf116, CACNG2, PVALB, SPATC1L, TNFRSF13B, GNE, AMBN, RAB3IL1, HSDL1,
ST3GAL6, FAIM, ITPR2, TMEM184C, LIMK1, SMAD7, KRT34, SUCLA2, MGMT, IL18R1, CDS1, ZNF691, TEKT1, SPAG8, CCR4, OSBPL5, CDH19, STEAP4, RIIAD1, GCAT, DOCK3, VAMP7, CIMIP5, KLHL38, GAS6,
OBSCN, RND3, STK36, ELP6, ARL13B, CFAP157, LTBP4, RBIS, GJA8, MROH1, KLF12, CHST2, PCF11, NFASC, SEMA3B, YIF1A, UBE2J1, CCDC186, FBXL15, CCR3, P2RX4, TRIM71, ACADVL, TMEM107, EIF1B,
MAP7D1, PACSIN2, KRT222, PLIN4, ABCF1, LCP1, VAX2, ECH1, TNFSF13B, RHOT1, FKBP8, MAPK13, PLCD4, SLC30A9, MPC1, RPUSD4, NINJ1, PLEKHH1, MIDEAS, SARM1, SRPRA, PITRM1, C9orf78, CITED1, CCDC13,
TRIM29, CA14, ZRANB3, TPP2, CFAP221, ENPEP, HDAC1, PTRH1, TBATA, NEDD1, SLC30A8, EGFL6, ATN1, ERCC5, NFE2, POLRMT, TNXB, CCDC146, MGAM, CDCA5, CARD19, RBM8A, PNPLA3, IRS2, CACNG7,
ZBTB4, ZNF551, WARS1, RAD21, MYO6, IQCF5, SV2A, KASH5, RHPN2, TXLNA, ZNF48, SELENOI, TAF4B, HBP1, AOC2, FCMR, ZKSCAN2, PLAAT1, R3HCC1L, AIFM2, ZNF266, RPS6KA1, SASH1, AZIN2, SPTA1,
KMT2B, TM4SF1, PLEKHG6, CDH3, KCTD8, DCST1, FNDC8, INMT, LTV1, CERK, EIF2S3, TMEM220, RIBC1, MYO1D, SERPINF1, TRADD, ATP5PO, PEX13, SLC20A1, CTR9, BMPR1A, MCM7, GTPBP3, EXOC2, COQ6,
PRDM14, COQ9, DHX38, HOXD8, VDAC1, HERC2, ACACA, MRPL47, UNC13D, TSACC, ARL3, ATXN7, ZNF8, GSKIP, VMP1, TMEM106B, GLUD1, BRS3, ANKRD22, ARG2, KRT27, LY6D, TAF6L, TIMM8B, WDSUB1,
TOM1L2, TTC23, PKN3, TRNAU1AP, FSAF1, WSCD1, PIGX, C5AR1, STX1B, TP53I13, GPR152, BBS2, MIF4GD, TNNI2, YEATS2, SLC2A1, DAZAP2, DMRTC2, MED23, RDH5, UBXN10, ZNF444, LRP5, FBLN7, PPP1R3G,
CERS2, EPRS1, APPL2, SMCR8, RANBP3, HMOX2, PRXL2A, IGFBP7, ARL1, TP53INP2, RPL7A, YPEL5, ITFG1, EMC7, SERINC3, PRELP, DPF3, SF3B2, DDX17, TMEM230, TNFSF12, MAD2L1BP, PDIA4, GCLC, SH2D4A,
STK33, CMPK2, NDUFA3, UTRN, CHCHD2, ZFYVE26, NDUFV2, NIT1, COL5A3, PLCH2, ATP1A2, LSAMP, EPPIN, IFT20, SACM1L, ARAP1, DUSP12, SLC60A2, LYZL1, DMXL2, MED21, KYAT3, CORO6, RETSAT, TMEM106A,
S100B, DDO, RASSF9, SH2B1, C8orf82, FADS3, GM2A, LETM1, SERF2, SHOX2, C5orf52, TMEM25, RNF24, BIRC7, LMTK1, FKBP10, ECI2, KRTAP13-2, TTLL8

Low expression (597):
BPIFB4, CISH, TRIM27, OCIAD2, IGF1, FXYD7, EHD2, SSPN, FABP4, ART1, KEL, NME3, GATA5, BORCS5, ADCYAP1, THUMPD1, SCN3B, MYO3B, KCNQ5, CPNE8, PMS1, TRHDE, THAP2, THNSL2, HAUS2,
VKORC1, PRRC2B, SLC25A35, GTF2A2, AARSD1, FERMT2, CHSY1, USP19, PRKAR2B, RPS6KA6, MED7, CHMP6, ZBTB7A, GRM7, BDNF, RHBDD1, PTPN1, ZSWIM9, RPL30, ERC2, TRIM39, C2CD4A, SUSD2, COPZ2, TMPRSS7,
GNAI2, MIOS, AP2A2, CD180, ARPC3, FBXL16, RRAS2, CLCC1, KRT17, ZAP70, FOSL1, SLC23A2, RNF151, EEF1B2, GALNT14, CHAC1, AMT, C12orf56, DAPK2, CXCL2, CHRNA5, UBE2K, MVP, ADAM17, PDYN,
CENPM, LYPD1, CRYZ, FBXW4, CACNA1E, ALKBH8, EIF4ENIF1, RXFP3, KAT8, BRINP3, DCAF7, ALOX12, MBL2, WDR74, ADCY6, CLEC4G, RNASE2, ZNF384, MFSD2A, FCGR2B, SRSF3, SOX6, UBQLN2, MIOX, MYO5C,
UTP18, CNGA4, FOXA1, PIGY, RFX1, RTL5, DDX39B, MTMR9, GPR149, SPAG5, FLRT3, PTPN6, MCFD2, CDH11, HSPA2, TGFB1I1, PODNL1, RAB12, RNF121, CHST6, CNTNAP3, IFT56, OTULINL, OR6N1, ANO2,
TMLHE, RBM12B, SESTD1, PPP1R14C, SPRED3, NAB2, PNOC, ARL15, TLR9, WNT8A, NCK2, GORASP2, AWAT2, COMMD10, MMD2, VWA5A, TENT2, SNU13, PLEKHM3, ILKAP, VPS11, CCND1, COPZ1, ARF6, LRRC57,
KCNA5, IGSF6, NUP58, SLTM, WDR72, MCUR1, NPY, STC1, PLEKHN1, ZHX1, RSPO2, SH3PXD2B, TIMP2, TMEM132D, STX1A, SH3RF1, SFRP4, AURKA, CSN3, PDE4B, EPN2, CNNM1, USP12, PTP4A3, GATAD2B,
RPL3L, LRRTM4, CBLN2, CD163, BET1, CIC, LRFN5, SPMAP2, KCTD21, RNF114, SEMA3C, BRCA2, HYAL1, LRATD1, TMEM229A, BRIP1, KLK5, RAD54L, PCDH18, IL1RAPL1, KPRP, ATXN1, MICOS10, SAG, EGR1,
CXADR, CNTN5, INPPL1, UBALD1, BMP3, RPAP3, SMARCA4, RASGRP2, CDH13, ABCB7, LAT2, SRSF2, ZDHHC2, KCNK2, ANKRD34C, SLC39A6, NT5DC1, TMEM138, ATP6AP1, GGT1, BCL11A, RFC5, GFRA3, IHO1, EYA4,
DES, DOC2A, GNG2, GSTO2, PCDHGA11, SP4, ZBTB16, SREBF2, SLC12A7, TNFSF13, MTMR6, FLRT1, PTX3, ZNF593, SEMA3D, LENG1, LSM10, NAV2, CDC25C, SETD2, PPP6R3, PTRH2, RNF183, KNSTRN, BTBD3,
COL25A1, NSD3, PPP1R15B, TMEM74, PLEKHF2, SMCO1, ERCC8, CERS5, KPNB1, CDCA4, TRIM44, HPRT1, ARL6, NXPH2, HPCAL4, MRTFB, TRAK2, PHC3, GPR19, ATG10, PLEKHA3, PRPF18, LDB1, CDRT4, LINGO2,
TCF20, NPHP1, XRCC3, TRPC4, SS18L2, FANCL, ADORA3, AVIL, ZNF512B, SLC16A10, ARHGEF17, LIX1, VDR, BCL3, TMED3, BSPRY, RAB11FIP4, IER3, YIPF5, QPCT, ST6GAL2, DMTF1, RNASE9, MBD6, LCTL,
RPTN, CCNE2, GOLGA7B, ITGA11, MED1, PRKACB, WDR4, DSC2, SPRN, HSPA13, CTXN2, ZNRF1, CEBPE, LZTR1, ABCB11, CPB2, CD36, DCX, SH3YL1, PRKAG2, SNAP29, ADCY7, ACTN1, ZFP36, ART5,
ARPC2, GUCY1B1, IL1R2, CRMP1, AATF, UPF3A, AFM, CD300C, ASIC2, SEZ6L, GCH1, RYBP, GSTA3, PELI1, RCVRN, TBX3, FERRY3, TBPL2, POLD1, TAB2, SCN2A, RAB11FIP3, OR2V2, KCNQ3, GFPT2,
TMEFF2, CREB3L1, LRRC25, HOXD4, ACTBL2, PRPH2, ANKRD52, TMEM45B, SLC35A1, PGPEP1L, FAM53A, MOS, NDC1, SPACA3, R3HDM1, LRTM1, CHD1L, SNRPB2, RNF186, N4BP1, MYOCD, JCAD, CPN1, PRR12, PROK2,
BRK1, MSLN, KAT7, KHSRP, SLC44A3, RNF214, FYB1, TRPV1, CCR6, SYNGR2, VAMP2, PIK3IP1, CTTNBP2NL, KDF1, FBLIM1, PLXDC2, SRSF10, OR13C8, PABPN1, CWH43, CPLANE1, CARTPT, OR51F2, TAF1, PCDHA12,
SCP2D1, GRB2, FANCC, OPRM1, TMEM50A, ZFR2, CLINT1, NR4A1, ALKBH4, SIM1, C12orf57, MAP2K4, HNRNPAB, DCC, MBD3L1, PCCA, B3GALNT1, FREM2, SLC13A5, TSSK4, TMEM9, GPR4, CWC15, ZW10, TRA2B,
CNTROB, CYB561D2, PCDHA5, AK1, ANKRD39, AKT1S1, UNC13A, SATB1, PRKG2, EIF3H, COLEC10, NECTIN3, ARHGDIA, VANGL2, NIN, MPV17L2, PTGS1, TRERF1, CAV2, CRELD2, CCT6B, HPCA, ARHGAP4, ARID1B, BMP10,
POLR1G, PCSK1, FBXO25, MOSPD3, ZNF628, P2RY12, KIAA0753, RFC1, WFDC5, HNRNPDL, HCFC2, FBXL5, CMBL, NEU1, TMCO1, TCTN3, C6orf62, LUC7L3, TIAL1, CCNT2, TRARG1, CMTR1, DUSP2, ZFYVE27, NT5E,
IGFBP3, CLSPN, MZT2A, CMSS1, LYPD6, USP27X, FGA, HMBS, LRRC8D, YY1, VGF, EPS8L2, LRRD1, SAMSN1, CCNL1, FOLR2, PAXX, ST14, OSBPL8, PEG10, ZMYM5, KDM6B, UTP4, MAP3K11, UTS2B,
WSB1, PNRC1, ZMYM3, PXMP4, PPP1R1A, PLPPR4, PDLIM7, XRN1, IL4, TPM3, PJA2, KCNJ6, RAB3B, ZNF263, PPP1CA, IL36R, RAD51, TFAP2C, RNF144A, PI4KA, ALPG, CASD1, BLTP3B, DPP10, PFN4,
ZDHHC17, SLC1A2, SNX31, ZNF667, TMEM201, POGLUT2, CD300LD, LRRC45, ANKS1B, SFRP5, SCN2B, ZNF790, TOP2A, CNGB3, CBX5, MDK, PTK2B, XKR5, GAP43, SARAF, GABPA, C1QTNF2, HNRNPD, GABRA5, SCAI,
AHCTF1, NANP, DDX55, POU3F4, ITGB1, TXNDC17, ATP6V0A2, REG3G, GOLM2, LDB2, RPF2, NEURL4, PTPRZ1, SRD5A3, SAMD4B, TMOD2, PYGM, CHFR, TLN1, ZNF235, DSG4, HTR1A, CCDC116, MAP1S, GMPR,
LY6H, CA11, SRD5A1, ERP44, AQP8, HEPHL1, DONSON, RNF168, SMURF2, UGT2B17, CHAC2, NYX, SYNPR, RNF180, PCDHA3, L3MBTL1, RTL1, SPIDR, LZTS3, SENP7, TTC14, FAM76A
